# TECPR1

Organism: Homo sapiens
Source: miEAA, miRTarBase mature

microRNAs (52):
hsa-miR-105-5p, hsa-miR-1180-5p, hsa-miR-1184, hsa-miR-122-5p, hsa-miR-1289, hsa-miR-129-5p, hsa-miR-1304-3p, hsa-miR-1307-3p, hsa-miR-143-3p, hsa-miR-143-5p, hsa-miR-3135b, hsa-miR-3198, hsa-miR-335-5p, hsa-miR-3622b-5p, hsa-miR-3652, hsa-miR-371a-5p, hsa-miR-371b-5p, hsa-miR-372-5p, hsa-miR-373-5p, hsa-miR-4284, hsa-miR-4294, hsa-miR-4309, hsa-miR-4418, hsa-miR-4430, hsa-miR-4485-5p,
hsa-miR-4534, hsa-miR-4638-5p, hsa-miR-4695-3p, hsa-miR-4708-5p, hsa-miR-4770, hsa-miR-504-3p, hsa-miR-509-3-5p, hsa-miR-509-5p, hsa-miR-513c-5p, hsa-miR-514b-5p, hsa-miR-5693, hsa-miR-5698, hsa-miR-593-3p, hsa-miR-6088, hsa-miR-616-5p, hsa-miR-6499-3p, hsa-miR-6514-5p, hsa-miR-6741-3p, hsa-miR-6822-3p, hsa-miR-6890-3p, hsa-miR-7114-3p, hsa-miR-7156-3p, hsa-miR-760, hsa-miR-7853-5p, hsa-miR-8055,
hsa-miR-8057, hsa-miR-8082
